UDP-N-acetylglucosamine 2-epimerase activity
Danio rerio, Gene Ontology annotations

Catalysis of the reaction: UDP-N-acetyl-D-glucosamine = UDP-N-acetyl-D-mannosamine.

Identifier: GO:0008761
Parent terms: is a racemase and epimerase activity, acting on carbohydrates and derivatives
Aspect: molecular function
Evidence codes: IDA direct assay; IEA electronic annotation

Genes annotated directly (1):
- gne (glucosamine (UDP-N-acetyl)-2-epimerase/N-acetylmannosamine kinase): enables, IDA PMID:24488768; IEA
